Organism: Macaca mulatta
Source: Gene Ontology annotations
Aspect: biological process
Evidence codes: IBA biological aspect of ancestor; IEA electronic annotation

Genes annotated directly (4):
- PIWIL4: involved in, IBA
- PIWIL3: involved in, IBA
- PIWIL2: involved in, IBA; IEA
- PIWIL1: involved in, IBA

Genes annotated directly: involved in, IEA (8):
AGO2, AGO3, EXD1, FKBP6, MAEL, SND1, TNRC6B, TRIM71

Further genes annotated to more specific terms (71):
- A0A5F7ZI87
- AGO1 (argonaute RISC component 1)
- AGO4 (argonaute RISC component 4)
- AJUBA (ajuba LIM protein)
- ARB2A (ARB2 cotranscriptional regulator A)
- C19H19orf84 (chromosome 19 C19orf84 homolog)
- CLP1 (cleavage factor polyribonucleotide kinase subunit 1)
- CNOT1 (CCR4-NOT transcription complex subunit 1)
- CNOT6 (CCR4-NOT transcription complex subunit 6)
- CNOT7 (CCR4-NOT transcription complex subunit 7)
- CNOT8 (CCR4-NOT transcription complex subunit 8)
- DDX5 (DEAD-box helicase 5)
- DGCR8 (DGCR8 microprocessor complex subunit)
- DHX9 (DExH-box helicase 9)
- DICER1 (dicer 1, ribonuclease III)
- DNMT3A (DNA methyltransferase 3 alpha)
- DNMT3L (DNA methyltransferase 3 like)
- DROSHA (drosha ribonuclease III)
- EIF4G1 (eukaryotic translation initiation factor 4 gamma 1)
- EIF6 (eukaryotic translation initiation factor 6)
- ELAVL1 (ELAV like RNA binding protein 1)
- ERH (ERH mRNA splicing and mitosis factor)
- EZH2 (enhancer of zeste 2 polycomb repressive complex 2 subunit)
- GTSF1 (gametocyte specific factor 1)
- HELZ (helicase with zinc finger)
- HELZ2 (helicase with zinc finger 2)
- HENMT1 (HEN methyltransferase 1)
- HNRNPA2B1 (heterogeneous nuclear ribonucleoprotein A2/B1)
- HNRNPK (heterogeneous nuclear ribonucleoprotein K)
- HNRNPU (heterogeneous nuclear ribonucleoprotein U)
- LIMD1 (LIM domain containing 1)
- LIN28B (lin-28 homolog B)
- LOC114669849
- METTL3 (methyltransferase 3, N6-adenosine-methyltransferase complex catalytic subunit)
- MOV10 (Mov10 RNA helicase)
- MOV10L1 (Mov10 like RNA helicase 1)
- NRDE2 (NRDE-2, necessary for RNA interference, domain containing)
- PARN (poly(A)-specific ribonuclease)
- PLD6 (phospholipase D family member 6)
- PNLDC1 (PARN like ribonuclease domain containing exonuclease 1)
- PRKRA (protein activator of interferon induced protein kinase EIF2AK2)
- PUM1 (pumilio RNA binding family member 1)
- PUM2 (pumilio RNA binding family member 2)
- PUS10 (pseudouridine synthase 10)
- SNIP1 (Smad nuclear interacting protein 1)
- SPEN (spen family transcriptional repressor)
- SPOCD1 (SPOC domain containing 1)
- SPOUT1 (SPOUT domain containing methyltransferase 1)
- SRRT (serrate, RNA effector molecule)
- SRSF3 (serine and arginine rich splicing factor 3)
- TARBP2 (TARBP2 subunit of RISC loading complex)
- TDRD1 (tudor domain containing 1)
- TDRD3 (tudor domain containing 3)
- TDRD5 (tudor domain containing 5)
- TDRD6 (tudor domain containing 6)
- TDRD7 (tudor domain containing 7)
- TDRD9 (tudor domain containing 9)
- TDRKH (tudor and KH domain containing)
- TERT (telomerase reverse transcriptase)
- TNRC6A (trinucleotide repeat containing adaptor 6A)
- TNRC6C (trinucleotide repeat containing adaptor 6C)
- TSN (translin)
- TSNAX (translin associated factor X)
- TUT4 (terminal uridylyl transferase 4)
- TUT7 (terminal uridylyl transferase 7)
- WTIP (WT1 interacting protein)
- XPO5 (exportin 5)
- ZC3H7A (zinc finger CCCH-type containing 7A)
- ZC3H7B (zinc finger CCCH-type containing 7B)
- ZFP36 (ZFP36 ring finger protein)
- ZNFX1 (zinc finger NFX1-type containing 1)

GO term: regulatory ncRNA-mediated gene silencing
A process in which an regulatory non-coding RNA molecule reduces expression of target genes. This can occur pre-transcriptionally by assembly of heterochromatin and prevention of transcription or co- or post-transcriptionally by targeting RNAs for degradation or by interfering with splicing or translation. This process starts once the inhibitory RNA molecule has been transcribed, and includes processing of the RNA such as cleavage, modifications, transport from the nucleus to the cytoplasm, loading onto the RISC complex, and the effect on transcription or translation.
Identifier: GO:0031047
Synonyms: RNA-dependent gene silencing
Parent terms: is a negative regulation of gene expression
Child terms with annotated genes: regulatory ncRNA-mediated heterochromatin formation (19); regulatory ncRNA-mediated post-transcriptional gene silencing (28); regulatory ncRNA processing (48); RISC complex assembly (11)
